# detection of visible light

Organism: Homo sapiens
Source: Gene Ontology annotations
Aspect: biological process
Evidence codes: IEA electronic annotation; TAS traceable author statement

The series of events in which a visible light stimulus is received by a cell and converted into a molecular signal. A visible light stimulus is electromagnetic radiation that can be perceived visually by an organism; for organisms lacking a visual system, this can be defined as light with a wavelength within the range 380 to 780 nm.

Genes annotated directly (1):
- GRM6 (glutamate metabotropic receptor 6): involved in, TAS PMID:9215706

Genes annotated directly: involved in, IEA (8):
- ELOVL4 (ELOVL fatty acid elongase 4)
- GPR52 (G protein-coupled receptor 52)
- GPR88 (G protein-coupled receptor 88)
- OPN3 (opsin 3)
- OPN4 (opsin 4)
- OPN5 (opsin 5)
- RGR (retinal G protein coupled receptor)
- RRH (retinal pigment epithelium-derived rhodopsin homolog)

Further genes annotated to more specific terms (20):
- PDE6C (phosphodiesterase 6C)
- OPN1MW (opsin 1, medium wave sensitive)
- ABCA4 (ATP binding cassette subfamily A member 4)
- GNAT3 (G protein subunit alpha transducin 3)
- GRK1 (G protein-coupled receptor kinase 1)
- RGS9 (regulator of G protein signaling 9)
- GNAQ (G protein subunit alpha q)
- PDE6B (phosphodiesterase 6B)
- OPN1MW2 (opsin 1, medium wave sensitive 2)
- GNAT1 (G protein subunit alpha transducin 1)
- RHO (rhodopsin)
- RP1 (RP1 axonemal microtubule associated)
- PDE6H (phosphodiesterase 6H)
- PDE6A (phosphodiesterase 6A)
- OPN1LW (opsin 1, long wave sensitive)
- SAG (S-antigen visual arrestin)
- OPN1MW3 (opsin 1, medium wave sensitive 3)
- GNA11 (G protein subunit alpha 11)
- GNAT2 (G protein subunit alpha transducin 2)
- OPN1SW (opsin 1, short wave sensitive)

Identifier: GO:0009584
Parent terms: is a detection of light stimulus
Child terms with annotated genes: phototransduction, visible light (20)
